# FOXB2 (forkhead box B2)

Organism: Homo sapiens
Source: ChEA3 tissue library, other lower GI
Content: genes co-expressed with the factor in samples of this tissue

Co-expressed genes (300):
PPIAP17, AC074121.4, RTN3P1, RP1-13D10.2, MAPRE1P1, AC004066.2, AC015977.5, RPL35AP15, CTAGE13P, KRT8P32, HINT1P1, NEUROG2, AC090602.2, RP11-385M4.2, ALDOAP1, RP11-227D13.2, FOXD4L3, NIFKP1, AC016724.6, FEZF1, HMGB1P13, RP11-382A20.1, CBY3, RP11-172C16.4, KRT8P5,
KRTAP10-2, CNN2P9, KRT18P68, RP11-731J8.1, KRT8P30, RP1-102G20.2, SPDYE14, CYP26C1, RP11-781E19.1, SDAD1P2, RP11-350O14.18, SLC15A5, TSSK1A, CPSF4L, EEF1A1P36, RP11-760D2.13, SNX5P1, RPL22P11, HBZP1, ALOXE3, CLPSL2, KREMEN2, KRT8P14, MEPE, RP11-216L13.17,
AC090286.2, RP11-48O20.5, PDCD1, AC068134.10, NDUFB8P2, HMGB3P10, CBX3P3, AC006461.2, TUBAP1, KRT8P9, KRTAP5-9, FABP5P1, ZSWIM4, CFL1P3, RP11-561B11.1, TBC1D3C, RP11-57C13.5, SRSF9P1, H3C11, CLDN24, CD24P4, TBCAP3, MBL3P, RP11-259G18.2, IGLV1-36,
XRCC6P2, TSSK6, AK6P2, MTND2P38, CST4, OR7A5, RP11-236P24.1, RPS3AP26, LL0XNC01-240C2.1, ADARB2, EGR4, RPSAP13, KRT18P11, TLCD1, TBC1D3, RPL27AP8, PIP, SMOC1, RP11-366M4.2, SOX30, GNMT, RPL7AP2, TRIM80P, GAPDHP2, RPL17P45,
CREB3L1, CTD-2105E13.6, NALF2, RP11-368M16.3, AIMP1P1, CTC-512J14.7, AC018638.1, GJD3, RP11-211A18.2, RP5-1120P11.4, RGS9BP, DDX11L2, RPS19P1, KRT18P25, CST1, MTND2P31, EIF5AP2, RP11-250H24.6, RAC1P3, RP1-317E23.6, RP11-340I6.6, HSFY1, OR7E91P, CBR3, RP11-710M11.1,
TUBA3GP, CLIC3, LUZP4P1, MTND2P29, FAM8A6P, CYB5A, C19orf53, PRB3, RP11-651P23.4, ATP6V0E2, EPO, UNC5A, TMSB10, TNRC18P1, RPL29P22, RNF183, RP11-727F15.14, DUOXA1, RP11-261C10.8, RP11-318K12.1, TESMIN, RP13-580B18.2, HMGN2P25, RPSAP8, MARK2P10,
RP11-325E14.2, C1orf122, IMP3P2, MSANTD1, P2RX6, RPL7AP73, RP1-95L4.3, RP4-595K12.2, ZIM2, RPL36AP13, CSRP2, MEIG1, ZBED10P, MYBPHL, NPM1P22, SYCE1L, RP4-562J12.1, PEBP4, XRCC6P3, DHH, CCNB1IP1P1, SEMA4A, SAMD10, RP11-309P22.1, KRTCAP3,
TMEM221, DCXR, RP11-385D13.1, GPR152, COX5BP2, MFSD6L, DMBX1, NLRP5, HSPA8P14, RPL35AP19, MASTL, FOLR1, CNFN, VDAC1P7, PEX5L, RP11-458I7.1, RPS4XP2, PTCHD4, FAM174B, RP11-25H11.1, FBXW11P1, FAM120B, CH17-125A10.1, TRPT1, SDSL,
ALDH3B2, RP11-66N5.2, GMPR, NDUFC2, RP11-10G12.2, ADAMTS8, KRT18P24, CD300LD, ARL4D, ATP5F1E, GS1-309P15.4, TMEM141, TMED10P1, GNG11, KRTAP4-16, NPIPB11, AARS2, RPS3P2, RPS18P12, RP11-324J13.1, RP3-407E4.4, HMGA1P8, RPS3AP44, RP11-1O7.1, KRT10-AS1,
CITED4, FBXL9P, SLC25A48, SOX7, C2CD4D, ERLEC1, XXBAC-BPG246D15.9, HDDC3, KRT8P24, ATP5F1CP1, PXMP4, SPAG4, RPL7P52, ETV2, TMED6, SNRPCP11, RP11-717K11.2, PCP2, H3C9P, RPL5P3, PPA1, ZNF528, SCGB1D2, DTNB, TUSC2,
ZNF672, BOLA2P1, RPL3P13, ERVMER34-1, WHRN, FDFT1, ADK, TP53TG5, RP11-142L4.2, MVK, RPEP3, AJM1, CATSPERD, SLC7A4, ANAPC15, RAB4A, AC145212.1, ATP6V1G1, HOXB3, PLA2G4F, HNRNPA1P55, RP11-474G23.1, TSTD1, KCTD4, CRACR2B,
AC090945.1, LEKR1, RP5-1106E3.1, ZNF355P, ZNF787, EAF2, ACP6, DLX5, RPL7L1P10, EEF1GP4, HMGB3, RPL4P1, ECHDC3, ABCC6P2, PINX1, PLPP5, AMZ2P2, PPFIA3, SPMIP8, SLC25A1, WFDC2, MTCYBP22, NUDT16, RASA4DP, STX19
